# Charcot-Marie-Tooth disease type 2A2A

Organism: Xenopus tropicalis
Source: Alliance of Genome Resources disease annotations
Evidence codes: IEA electronic annotation

A Charcot-Marie-Tooth disease type 2 that has material basis in heterozygous mutation in the MFN2 gene on chromosome 1p36.22.

Associated genes (2):
- mfn2 (mitofusin 2): implicated via orthology, IEA based on FZO1 (Sce), MFN2 (Hsa), Marf (Dme), Mfn2 (Mmu)
- mfn1 (mitofusin 1): implicated via orthology, IEA based on FZO1 (Sce), Marf (Dme)

Identifier: DOID:0110155
Synonyms: autosomal dominant axonal Charcot-Marie-Tooth disease type 2A2; autosomal dominant axonal Charcot-Marie-Tooth disease, type 2A2A; CMT2A2A
Parent terms: is a autosomal dominant disease; is a Charcot-Marie-Tooth Disease Type 2A2
